Organism: Homo sapiens
Source: Rat Genome Database disease ontology annotations
Evidence codes: IAGP association of genotype and phenotype

Genes annotated directly (1):
- LPL (lipoprotein lipase): IAGP from ClinVar PMID:25741868; IAGP from ClinVar PMID:28492532

Disease: Familial Hyperchylomicronemia Syndrome
Identifier: DOID:9002180
Synonyms: Hyperlipoproteinemia, type 1
Parent terms: is a familial lipoprotein lipase deficiency; is a syndrome
